microRNA set: GO0071546 pi body
Species: Homo sapiens
Database: miEAA, miRWalk GO mature

microRNAs (1):
hsa-miR-335-5p
